ZBTB5 (zinc finger and BTB domain containing 5)
Homo sapiens, ChEA3 tissue library, retina

Content: genes co-expressed with the factor in samples of this tissue

Co-expressed genes (300):
SETDB1, ZNF22, TSTD2, FNBP1L, GSTA4, MEX3A, ZNF140, ZBTB26, VANGL2, MARCKSL1, ZBTB39, ZSCAN9, ZNF322, ZNF189, PRUNE1, MYCL, CERS6, ING4, GFOD3P, ADGRA3, TAF11, DCAF12, RBM4B, NYNRIN, BTF3L4,
WDR48, CXCR4, RPL7, TFDP2, DNALI1, H3-3A, NPR2, DCTN4, TMEM260, TMEM216, ZKSCAN7, CEP68, KLHL7, WDR82, ZNF3, ZNF84, ZNF32, DTX4, RPL30, ZNF664, CYP2R1, PCDHB15, PTMA, UBTD2, RTL5,
TMEM218, ATXN7L2, MARCHF6, TRIM45, RPS3A, MACROH2A2, RAF1, TNKS, CBLB, SPIN1, ZNF300, TMTC4, ZFTA, SLC35A1, TRIM24, UBE2E3, MAML1, PHC1, YAE1, SLC25A36, SMARCC1, SLC35E2B, SNX4, MTERF2, PDE7A,
ANKRD49, RBPJ, SMARCD1, CRACD, RNF44, TSPYL4, ELP1, AADAT, ZNF691, NAALAD2, RNF122, ACRBP, RBM5, ELMOD2, EFS, MTF2, ZNF251, ERV3-1, RCBTB2, VASH2, WDR19, SLC16A9, ZSCAN26, TTC14, PCGF3,
NBPF12, STOX2, MARCHF8, PLPP5, SUPT20H, ING3, CREB3L4, NR2C1, DCHS1, CCNT2, MSANTD3-TMEFF1, SESTD1, ZNF697, ZNF117, RPS24, DMTF1, NHSL1, TIA1, MED28, HNRNPK, ZNF618, ZNF512, ASTE1, MAB21L1, PURG,
CNOT6, SQLE, ATAT1, GTF2IP1, TMEM169, CHD4, UBXN2B, DACH1, LDAH, ARHGEF7, NREP, COMMD2, EFCAB7, C2orf68, PANK3, RPL22, TRIM71, RNF130, RNF5, MED23, RBM8A, PAN2, RALGDS, SVBP, ZHX2,
RBM4, KLF11, ZNF436, GPHRB, HNRNPA1, USP21, PELI1, AGPAT4, LYSMD1, MEAF6, ZNF711, E2F5, CLK2, KIAA0408, CCNA1, DAAM1, NSUN7, SOX4, BUD13, RNF38, ZIC2, AIF1L, PNISR, WDR6, CLK1,
SMARCAD1, ZFP69, CCDC14, RP4-665N4.4, NFRKB, DDX39B, ZNF706, HDAC2, MVB12B, LRRTM2, PBX2, PPIEL, SEPHS1, STMN1, PTPRD, SATB1, TMEM198B, IPO5P1, AFDN, ANAPC4, NSD3, ADHFE1, ZNF202, POMT2, MBTD1,
GTF3C4, EIF4A2, ARL5B, HNRNPDL, CCDC112, CSRNP2, TMTC2, YPEL1, ACTR8, RIMS3, SF3B1, RP11-488L18.6, TRMT13, ADGRL2, ABCD4, FAM117B, BCL9, ARGLU1, CAVIN4, SFPQ, RP11-616K6.1, TRO, MAPK8, AGAP4, SEMA4G,
NEK3, EIF3E, GLDC, CELF2, ZBED5, FOXN4, SORCS1, SOX2, ZSCAN2, RP4-635E18.9, NWD2, SRSF5, AASDHPPT, CYP4F25P, LRRN3, NUS1P2, DRAM2, MAP3K7, KMT5B, ZBTB10, RP11-611L7.2, AGER, DCP1A, AC093838.4, GPR173,
TEKT2, CUX2, NSUN6, POGZ, GRIP1, RPL5, VPS41, NRARP, CCT6A3P, ZNF10, HNRNPA0, CUZD1, CGGBP1, XPR1, YEATS2, PTPRO, DCAF7, RPS27, RBM15B, ZBTB12, ZSCAN21, ZNF248, C9orf72, EIF4G2, NUDT11,
SNRNP200, DYNLT1, ZFP62, ANKRD50, LZTFL1, RIMKLB, SENP7, SEMA6C, ZNF354A, KLF13, PAX6, MYB, ZNF454, HNRNPA1L2, NR2E1, CNR1, STON1, ZC3H11A, GTF2IP4, AC024937.6, SH3YL1, ZIC5, FGFBP3, TIPRL, FZD5
